Relations of Homo sapiens RBM19 in MSigDB transcription factor motif sets, through Pathway Commons

RBM19 has its expression controlled by ELK1; MYC.